homozygous
Homo sapiens, Harmonizome dataset GeneRIF Biological Term Annotations

Set type: biological term
Association: gene-biological term associations from literature-supported statements describing functions of genes
Measurement: association by literature curation

Genes (1013):
A2M, A4GALT, AAAS, ABCA1, ABCA12, ABCA3, ABCA4, ABCB1, ABCB11, ABCC2, ABCC6, ABCC8, ABCG2, ABCG8, ACADM, ACADS, ACE, ACP1, ACTA2, ACTN3, ADAM23, ADAM3A, ADAMTS10, ADAMTS13, ADAMTS17,
ADAMTS18, ADAMTSL2, ADAMTSL4, ADD1, ADD2, ADD3, ADIPOQ, ADRA2B, ADRB1, ADRB2, AGL, AGT, AGTR1, AGTR2, AICDA, AIMP1, AIRE, AKR1D1, ALB, ALDH18A1, ALDH1A3, ALDH2, ALDH3A2, ALDH5A1, ALPK1,
AMACR, AMN, ANGPTL3, ANK2, ANKK1, ANXA10, AOC1, AP3B1, AP4E1, APEX1, APOA2, APOA5, APOB, APOBEC3A, APOBEC3B, APOC3, APOE, APP, APTX, AQP2, AQP3, AR, ARID1A, ARL6, ARMS2,
ARSB, ASS1, ATF2, ATM, ATP13A2, ATP5F1A, ATP6V1B1, ATP7B, ATXN2, AURKA, AURKC, B3GLCT, BARD1, BBS1, BBS10, BBS2, BCKDHA, BCL2, BDNF, BEST1, BHMT, BIN1, BLMH, BLVRA, BNIP3,
BNIP3L, BPNT2, BRAF, BRCA1, BRCA2, BRINP1, BSCL2, BTD, C1QA, C3, C4A, C4B, CA12, CABP4, CACNA1A, CAPN10, CAPN3, CARD9, CASP12, CASQ2, CASR, CAT, CAV3, CAVIN3, CBL,
CBS, CC2D2A, CCBE1, CCL2, CCN6, CCND1, CCR2, CCR5, CD14, CD2AP, CD320, CD3E, CD40, CDA, CDAN1, CDH23, CDK4, CDK6, CDKN1A, CDKN1B, CDKN2A, CDKN2B, CDKN2B-AS1, CDSN, CEBPA,
CEP250, CEP290, CETP, CFH, CFHR1, CFL2, CFTR, CHD2, CHKB, CHRM3, CHRNA1, CHRNA4, CHRNA7, CHRNB1, CHRND, CHRNE, CHST14, CHST3, CHST6, CLCN1, CLCN7, CLDN16, CLEC11A, CLEC4M, CLN3,
CNDP1, CNGA1, CNGA3, CNGB3, CNOT3, CNR1, CNTF, CNTNAP2, COG7, COL11A1, COL11A2, COL18A1, COL1A2, COL2A1, COL3A1, COL4A3, COL4A4, COL6A1, COL6A2, COL7A1, COLQ, COMT, COQ2, COQ9, COX10,
CP, CPB2, CPT1A, CPT2, CRB1, CRH, CRHBP, CRHR1, CRP, CRPPA, CRYAB, CRYBB1, CSMD1, CST3, CSTA, CSTB, CTLA4, CTNNB1, CTNS, CTSC, CTSF, CTSK, CUBN, CUL7, CXCL12,
CXCL8, CYBA, CYBRD1, CYP11A1, CYP11B1, CYP11B2, CYP17A1, CYP19A1, CYP1A1, CYP1A2, CYP1B1, CYP21A2, CYP24A1, CYP26B1, CYP27B1, CYP2A6, CYP2B6, CYP2C19, CYP2C8, CYP2D6, CYP2E1, CYP3A4, CYP3A5, CYP46A1, CYP4V2,
CYP7A1, DAG1, DARS2, DBH, DCAF17, DCX, DDB2, DDC, DDX11, DDX39B, DGUOK, DHCR24, DHCR7, DHFR, DICER1, DIO2, DISC1, DMBT1, DNAH8, DNAJC19, DNAJC6, DNM2, DNMT3B, DOCK6, DOCK8,
DPY19L2, DPYD, DRD2, DRD4, DSC2, DSE, DSP, DST, DYM, DYNC2H1, DYSF, ECE1, ECM1, EDAR, EDNRB, EFHC1, EGFR, EGR2, EIF2AK3, ELAC2, ELN, ELOVL4, ENPP1, ENPP3, EPO,
ERBB2, ERCC1, ERCC2, ERCC6, ESR1, ETHE1, ETV5, EVC, EVC2, EXOSC3, EYS, EZH2, F10, F12, F13A1, F2, F3, F5, F7, F8, F9, FA2H, FABP2, FADS1, FADS2,
FAH, FAM20A, FAM20C, FAS, FAT4, FBLN5, FBN1, FBP1, FCGR3A, FERMT1, FERMT3, FGA, FGB, FGD4, FGF23, FGF3, FGFR3, FHIT, FKBP5, FKRP, FKTN, FLCN, FLG, FMO3, FOXE1,
FOXE3, FOXL2, FOXP2, FOXP3, FPR1, FREM2, FSHR, FTCDNL1, FTO, FXN, FZD4, FZD6, G6PC3, G6PD, GAA, GABPA, GALNS, GALNT3, GAN, GATM, GBA1, GCDH, GCH1, GCHFR, GCK,
GDAP1, GGCX, GHR, GHRHR, GJA1, GJB2, GJB6, GJC2, GLRA1, GLRB, GNAS, GNAT1, GNB3, GNE, GNPTAB, GNRH1, GNRHR, GNS, GOSR2, GP1BA, GP1BB, GP6, GP9, GPD1, GPSM2,
GPX1, GRK1, GRM1, GRM6, GRN, GSN, GSTA1, GSTM1, GSTO2, GSTP1, GSTT1, GUCY1A1, GUCY2D, GYS1, HADHA, HAMP, HAX1, HBB, HBE1, HBG2, HCN2, HFE, HIBCH, HIF1A, HJV,
HLA-A, HLA-B, HLA-DQA1, HLA-DQB1, HLA-DRB1, HLA-E, HLA-G, HLA-J, HMGCR, HMX1, HNF4A, HNMT, HOXA1, HOXC13, HOXD13, HP, HPGD, HPSE2, HR, HRAS, HRG, HSD11B2, HSD17B12, HSD17B4, HSD3B2,
HSPA1A, HSPA1B, HSPA1L, HSPA4, HSPD1, HTR1A, HTR1B, HTRA1, HTT, HYLS1, ICAM3, IDH1, IDH3B, IDUA, IFNG, IFNL2, IFNL3, IFT122, IGF1, IGF1R, IGFALS, IGFBP3, IHH, IL10, IL11,
IL12B, IL1A, IL1B, IL1R1, IL1RN, IL23R, IL36RN, IL4, IL4R, IL6, INS, INSIG2, INSR, INVS, IRF1, ITGA2, ITGA2B, ITGA3, ITGAV, ITGB3, ITPA, IVD, IYD, JAK2, KANK2,
KAT2B, KCNA3, KCNE1, KCNE2, KCNH2, KCNJ11, KCNJ13, KCNJ3, KCNQ1, KCNS1, KCNV2, KEL, KIF7, KIFBP, KIR2DS1, KISS1R, KIT, KL, KLF12, KLK3, KRT10, KRT5, KRT85, LAMA2, LAMB1,
LAMB2, LAMB3, LARGE1, LCA5, LDLR, LEP, LEPR, LHB, LHCGR, LIAS, LIG4, LINC01587, LIPC, LIPE, LIPH, LMNA, LOXHD1, LPAR6, LPIN2, LPL, LRP1B, LRRK2, LRSAM1, LTA, LTBP2,
LTBP3, LYRM4, LYST, MAFB, MAK, MALT1, MAN1B1, MAOA, MAP2K4, MAPT, MASP2, MBL2, MC1R, MC2R, MC4R, MCFD2, MCM3AP, MCOLN1, MDM2, MDM4, MEFV, MEOX1, MERTK, MFN2, MFRP,
MFSD8, MGMT, MICA, MICB, MIF, MIR2861, MIR31, MITF, MLC1, MMACHC, MMP1, MMP14, MMP3, MMP7, MMP9, MMUT, MPL, MPO, MPV17, MPZ, MPZL3, MSH2, MSH6, MSX1, MTAP,
MTHFD1, MTHFR, MTMR2, MTRFR, MTRR, MTTP, MUTYH, MYBPC3, MYC, MYF5, MYH11, MYH2, MYH9, MYO15A, MYO5B, MYO7A, MYO9B, MYOC, MYOD1, MYOT, NAGK, NAGS, NAIP, NAMPT, NAT2,
NBN, NCF2, NDE1, NDRG1, NDUFAF2, NDUFS1, NDUFV1, NEB, NECTIN4, NEU1, NEU2, NEUROD1, NFATC1, NFE2L2, NFKB1, NFKBIA, NFKBIL1, NGF, NHLRC1, NIPAL4, NLRP7, NOD2, NOS3, NPC1, NPHP1,
NPHP4, NPHS1, NPHS2, NPPA, NPR2, NQO1, NR2E3, NR3C1, NR3C2, NR4A2, NR5A1, NRXN1, NSUN2, NT5C3A, OGG1, OPN4, OPRM1, ORC4, OSTM1, OTOF, OXTR, P2RX7, P3H1, PALLD, PANK2,
PARK7, PAX1, PAX4, PAX9, PCARE, PCCA, PCNA, PCNT, PCSK7, PCSK9, PDE4D, PDE6A, PDE6B, PDE8B, PDGFRA, PDHB, PDX1, PECAM1, PEMT, PER3, PEX11B, PHGDH, PICK1, PIGV, PIK3CA,
PINK1, PIP5K1C, PITX1, PITX3, PKD2, PKP1, PKP2, PLA2G4A, PLCB1, PLCE1, PLEC, PLEKHG5, PLOD1, PLOD2, PMS2, PNPLA2, PNPLA3, PNPO, POLG, POLH, POMGNT1, POMK, POMT1, POMT2, PON1,
PON2, POR, PPARA, PPARG, PPP2R2A, PRICKLE1, PRKCD, PRKN, PRNP, PROC, PROCR, PRODH, PROK2, PROP1, PRPF31, PRRT2, PSMB8, PTEN, PTGS2, PTPN2, PTPN22, PTPRF, PTPRJ, PTPRN2, PTX3,
PUS1, PXDN, PYCR1, RAB27A, RAD51, RAG1, RAG2, RAPSN, RAX, RB1, RBBP8, RDH5, REL, RELN, RET, RETREG1, RFC1, RGMA, RGS9, RGS9BP, RHCE, RHD, RHO, RIN2, RLBP1,
RLN2, RNF213, ROBO3, ROGDI, RP1, RPE65, RPGR, RPGRIP1, RPGRIP1L, RPS14, RUNX1, RYR1, S100B, SAA1, SACS, SAMD9, SAMHD1, SCARB2, SCN5A, SCN9A, SCNN1A, SCNN1B, SEC23B, SEMA3B, SERPINA1,
SERPINA7, SERPINC1, SERPINE1, SERPINF1, SERPING1, SETX, SFTPB, SGCG, SH2D2A, SHBG, SHOX, SIGMAR1, SIL1, SIRT3, SKIC2, SLC11A1, SLC12A3, SLC16A1, SLC17A5, SLC19A2, SLC1A1, SLC22A12, SLC22A5, SLC25A13, SLC25A15,
SLC25A27, SLC26A2, SLC26A4, SLC28A3, SLC29A1, SLC29A3, SLC2A1, SLC2A10, SLC2A2, SLC2A9, SLC30A8, SLC33A1, SLC34A1, SLC38A8, SLC46A1, SLC47A1, SLC4A1, SLC4A11, SLC4A4, SLC5A2, SLC6A19, SLC6A2, SLC6A3, SLC6A4, SLC7A9,
SLCO2A1, SLURP1, SMAD4, SMARCA4, SMARCAL1, SMARCB1, SMIM1, SMN1, SMN2, SMOC1, SMPD1, SNCA, SOD1, SOD2, SOD3, SOST, SP110, SPATA16, SPG11, SPINK1, SPINK5, SPR, SPTA1, SPTBN1, SPTBN2,
SRD5A2, SRD5A3, ST3GAL5, STAG3, STAT1, STAT2, STAT3, STAT4, STAT5B, STAT6, STH, STIM1, STK11, STK32B, STT3A, STT3B, STUB1, STX11, STXBP5L, SUCLA2, SUMF1, SURF1, SYNE1, SYT14, TACSTD2,
TAF4B, TARDBP, TAS2R16, TBC1D24, TBC1D4, TCF7L2, TERT, TET2, TFR2, TG, TGFB1, TGFBI, TGFBR1, TGM2, TGM5, TH, THAP1, THBS1, THRB, THSD7A, TIMP1, TIRAP, TLR2, TLR3, TLR4,
TLR5, TLR6, TLR9, TMC1, TMC8, TMEM126A, TMEM70, TMIE, TNF, TNFAIP3, TNFRSF11B, TNFRSF13B, TNFRSF8, TNFSF13B, TNK2, TNNI3, TOR1A, TOR1AIP1, TP53, TP73, TPH2, TPI1, TPO, TPP1, TPRN,
TRAPPC11, TRAPPC9, TREM2, TRIM37, TRPM1, TRPM8, TRPV1, TSFM, TSHB, TSHR, TSPY1, TTC8, TTPA, TTR, TUBB1, TULP1, TUSC2, TUSC3, TWIST2, TWNK, TYMP, TYMS, TYR, UBR1, UCP1,
UCP2, UGT1A1, UGT2B17, UQCRC2, UQCRQ, UROS, USB1, USH2A, UTP4, VDR, VEGFA, VHL, VKORC1, VLDLR, VPS13A, VWF, WASHC5, WDR62, WFS1, WNK1, WNT10A, WNT10B, WNT6, WNT7A, WT1,
WWOX, XPA, XPC, XPNPEP2, XRCC1, XRCC2, XRCC3, XYLT1, YWHAE, ZMPSTE24, ZMYND15, ZNF469, ZP1
